Organism: Rattus norvegicus
Source: Gene Ontology annotations
Aspect: biological process
Evidence codes: IEA electronic annotation; ISO sequence orthology

Genes annotated directly (3):
- Fgf1: involved in, ISO
- Fgf2: involved in, IEA; ISO
- Fgf4: involved in, IEA; ISO

Further genes annotated to more specific terms (6):
- Fgf18
- Mir322-2 (microRNA mir-322-2)
- Cxcl13 (C-X-C motif chemokine ligand 13)
- Mir16-2 (microRNA 16-2)
- Mir322 (microRNA 322)
- Fgf16

GO term: regulation of endothelial cell chemotaxis to fibroblast growth factor
Any process that modulates the frequency, rate or extent of endothelial cell chemotaxis to fibroblast growth factor.
Identifier: GO:2000544
Parent terms: is a regulation of cell chemotaxis to fibroblast growth factor; is a regulation of endothelial cell chemotaxis
Regulates: regulates endothelial cell chemotaxis to fibroblast growth factor
Child terms with annotated genes: negative regulation of endothelial cell chemotaxis to fibroblast growth factor (4); positive regulation of endothelial cell chemotaxis to fibroblast growth factor (3)
